Organism: Homo sapiens
Source: Harmonizome dataset Allen Brain Atlas Prenatal Human Brain Tissue Gene Expression Profiles
Set type: tissue
Association: gene-tissue associations by differential expression of gene across tissues
Measurement: gene expression by microarray

High expression (666):
ZIC3, FAM9B, C4BPA, CYP2A6, AVP, NOP56, PRDM12, MAGED1, OTP, NMS, LINC00626, FEZF1, GNAS, GSC, CADM1, GARRE1, PEG3, FAM156A, OXT, ZFHX3, BAIAP3, CPNE2, CENPVL1, TMX4, OR2AK2,
GPR83, PRPH2, LILRA3, C12orf76, CLC, NDN, PJA1, TPO, MIR7-3HG, HLA-DQB2, CMTM1, CFC1, CYP19A1, EGFL6, CLIC5, BLCAP, USP27X, SGSM1, PTH, HMX2, ESR1, NALF2, TSPYL4, EID2B, GSPT2,
CFAP74, CDHR2, HLA-DQB1, FAM133A, GABRE, CD27, HTR1D, PSMD5, MAGEL2, GABRA3, ATP6V0A1, BABAM2, BOLL, ABHD14A, SCN3B, ZNF331, RFTN1, SLC22A17, GALNTL5, SIX6, VAX1, MARCHF8, EID1, MAGI1, RGS9,
RADIL, SELENOF, UBC, NOVA1, APMAP, B3GNT1, LHFPL4, EMC7, C22orf42, MLLT1, MAGED4B, PITHD1, TERF2IP, SLC7A3, GABRB1, PCDH17, VAX2, LAMB3, AFAP1-AS1, SPSB2, DDX24, VDR, SLC6A12, TNFSF9, EPN2,
ANKRD55, EPB41L1, MANBAL, RADX, RCAN3, PGR, TCN2, ATG9B, CRYGC, NAALAD2, PABPC1L2A, SLC6A1, SPRR2G, MAP6, VAT1, INSM2, GALNT16, KLLN, MOBP, GAD2, KRT18, NHERF4, CYP2A13, VWA5A, ZCCHC18,
LRRC37A4P, SHISAL2A, RANBP10, PIGZ, DENND1C, SIK3, CHD6, PIAS3, MAGEE1, TRHDE, DIRAS3, MINAR2, NPFF, NRN1L, SLC32A1, CITED4, TSLIG3C, CITED1, FAM167A, MORN4, SLC51A, TCEAL6, PNMA6A, KRT18P65, NRXN2,
TRO, EARS2, NBDY, ZSCAN12, HAS1, NOMO1, OR10G3, MFF, CATSPERE, NISCH, GNG8, CUEDC1, CPT1C, RTL5, LRRC37A3, MYH2, PLEKHB1, LINC-PINT, HRH1, SNU13, DPPA2, TPH2, PPP1R3D, NMB, MYH7,
KIF17, RPS4Y2, NPTX2, GPR52, IQCK, RRAD, TSGA10IP, DHRS2, SLC7A1, LOC728392, TSPAN7, RITA1, ABLIM2, PNOC, CA11, CAMK1G, PTPRE, SLC25A41, TMEM130, PLPPR2, GPR6, PCSK1, EFNB3, AHI1, THAP4,
DDC, PACRG, FAM226A, DHDH, LY6H, PRDM13, SRCIN1, SND1, SLC7A4, PPP1R2, CCNDBP1, AKR1B1, TRIB2, LCMT1, SOX13, SIX3, SNHG20, SCG2, PPP1R9A, VAT1L, RAPGEFL1, TSPYL2, LINC00619, LHX8, TF,
ATP6V0C, KSR2, ATXN3, BRS3, TDRD12, PREPL, NDUFC2, TMPRSS6, CACNA2D2, PDE11A, DLK1, ADGRE5, OC90, RIMS2, FNDC9, ST6GALNAC1, TCEAL3, GCK, MAG, SYT1, MRPS26, METTL26, PLD3, PABPC1L2B, PRLR,
CLDN3, SALL2, FGF7, SLC12A5, NCMAP, SFTA3, KRT12, M1AP, NLGN3, ZIM2, SMG7, HRH3, CXXC4, STOML3, AWAT2, TBC1D13, ATP6V1F, RILPL1, FAM238C, EML6, ECEL1, SOX10, CCL18, TRAPPC2L, RUNDC1,
PNMA3, RTP1, GFRA2, LYRM9, EFCAB12, TUFT1, STEAP1B, MAEA, PSMF1, SLCO4A1, PRH1, MCTP2, ETS2, IGSF5, LOC401052, ABCF3, MAGED2, CCDC30, PCED1B, VWC2, PPIP5K1, CELF6, DRC1, EIF4G3, KLB,
NEGR1, RASAL1, NAP1L3, WFDC5, LARP1, GREB1L, CRELD2, REV3L, NNAT, PCSK1N, ERMN, ABHD12B, RYBP, CALB1, PNMA8B, GNRH1, APOD, PAXIP1-DT, TMEFF2, LINC00689, SCX, SPOCK3, PMCH, TNFRSF9, GRID1,
TBCA, NAP1L5, KCNC1, ZNF541, LHFPL3, RD3, CYB561A3, LEP, PTPRN, AIG1, CDK9, OR8H3, CEPT1, GABRG1, MC4R, AP3D1, ZNF735, IL17RA, PNMA5, ITM2C, SIRPA, CDH22, ISL1, IFITM10, ARHGAP36,
TMEM41A, TMED8, P4HTM, NLRP3, LOC150519, ZIC4, ECHS1, RAB27B, CD52, L3MBTL1, LINC00310, SNX30, ZFHX4, PHF24, PIWIL2, AGBL4, SYT3, ONECUT1, PRSS3, AK8, CD200, SHBG, LOC729839, U2AF1L4, MAST3,
NEU4, C5orf58, IRF4, MAP2K4, TRIM66, PODNL1, TOX2, C22orf23, GRID2IP, CHST4, LILRB2, ZFHX4-AS1, HPCAL4, SULT1A4, PRSS1, YPLR6490, MBP, AP3M2, SNAP91, FAIM2, STK26, CAPN1, RHBDD2, DPCD, DNAH6,
CCDC6, C11orf58, ISYNA1, CD5, IFT27, CT45A6, NALF1, TMEM184C, NPHP1, ACP2, GAD1, OXTR, PRTN3, TMEM205, ATP13A2, COX8A, NGB, ANKRD30B, PRSS3P2, SLC46A2, CSTF3, PUM1, PHYHIPL, THEM4, KLHL42,
DNAJC8, SLC25A31, LANCL3, TGOLN2, NRG2, CBLN1, C2orf15, ATXN7L3B, ANO2, HAPLN3, ZIC1, NRP1, ZYG11B, KLHDC10, TENM2, CHST7, FAAH2, BEX4, MAP9, DGKG, MBOAT7, ZNF346, HDHD2, TSPAN19, UQCC1,
SMYD3, SEPTIN8, CIBAR2, TLCD1, FGF14, KLK10, RAB9B, PPP1R3E, F2RL2, CPEB1, RGMB, MRTFB, NIPAL3, DLX1, SLCO2A1, SLC30A10, CX3CL1, NKX6-2, KCNC3, CIB4, DLX6, PRXL2B, TSHZ2, PLEKHA6, NINJ2,
C11orf97, KCNIP1, PTS, YWHAH, CERT1, KIAA0232, ACAD9, C10orf67, ONECUT3, COL8A2, SMG9, GPRASP1, IGSF1, NBAS, TRUB1, PIPOX, MYADML2, ALKBH6, COPS4, GPR62, FHL5, SYT12, CFAP44, GTSF1, ZIC2,
ZNF662, WIPI2, LMTK1, LOC441052, MPHOSPH8, BCO2, NEURL1, KIF6, VSTM2A, NME9, KRT24, TMEM233, NWD1, CHRNA6, C6orf52, RET, ZFP42, ZNF804B, SPECC1L, PEG10, SRPRA, STARD10, PIGT, SNHG11, SCAMP4,
DGKA, NRP2, TMEM41B, RPGR, RPL23AP64, SFXN1, METTL6, TPST1, SIRT2, CALY, RIMOC1, CLSTN1, CGN, GLG1, SLITRK2, USP11, RIC3, MAPRE3, LOC100128922, SGSH, DENND6B, CYB5D2, PLEKHA1, AP5S1, DNAAF4,
PMCHL2, GRM7, SPHAR, TENT5A, EHBP1L1, SULT1A1, CXCL3, STOX2, LSAMP, GOLM1, RNF40, PTDSS2, KLHDC9, TLE6, CMIP, NR2F2, SLIT2, GRIN1, ERAS, PGAP4, PCDH20, FHAD1, BRINP3, ASB2, HNF1B,
DDRGK1, MSMB, LRCH3, HSD17B2, SPDYA, POMGNT1, ANKRD54, NQO1, TMEM17, SLC27A2, PTGER4, GMPR, PGAM2, RNF128, SRSF8, KCNK13, GCNT3, DHRS1, VWC2L, CGREF1, ALK, CLTCL1, GPRASP2, PRRT3, CFAP61,
TCEAL5, ONECUT2, FAM120B, SIDT2, SLC25A10, SCAMP3, DZIP1, MROH8, IL13RA2, LPCAT4, KCNB1, LONRF2, SIDT1, PDE8B, SPIN2B, PKM, C7orf57, BEX2, CPEB4, MAFG, TSPOAP1, DNAAF1, SPACA5, RNF208, SULT1A2,
FZD5, CHCHD4, SFRP5, TBC1D22B, FAM74A4, PRKRA, SYAP1, LRRTM3, AMPH, C5orf22, COX6B2, LOC375196, CYB561, TMEM255A, STRIP2, PPP2R2C, CA10, TMEM132D, HACD3, IQCH, LGALS16, SGCZ, RPH3A, SPRYD4, LOC100126784,
ACHE, KCTD17, LOC440895, CPAMD8, CAMK2B, XKR6, POM121B, QPCT, ODAD3, PLEKHH1, ANGPTL6, TTC7B, ASCL4, MEI1, SUOX, USP51

Low expression (899):
FCN3 KRTAP9-2 OR4M1 FRG2C KRT16P2 GOLGA8IP GDF5 EXOC3L4 SETD3 ZSCAN12P1 CBX3 LTA DEFB132 ZNF181 KRT13 PIK3AP1 C10orf71 MTIF3 ORC6 CLEC4M PXYLP1 ZNF528 ZNF577 NPSR1 OTOF
ZNF28 UBE2G2 MS4A12 KREMEN1 NLRC5 SLC28A3 ZNF496 PLEKHG4B GRTP1 MSI1 KRT5 PAPPA2 DYNLT2 OR6C2 HMGB4 HOXB3 MYL2 SMCR8 DLX4 ATF6B SCML1 LCE5A REG4 FOXA3 ZNF137P
ZFP3 C9orf153 PRDM6 FHOD1 MAPKAPK5 CCR9 TMED6 CA7 SLC1A7 GALNT12 SCGB2B2 TIAL1 NCR1 RFFL TECTB NGF KRTAP21-2 MIP CKM MARF1 AMBP DBF4B ZNF146 ZNF674 CASP16P
TPT1P13 TMEM167A PDE10A ZNF813 IVNS1ABP ZNRF2 PRKACA MAPT-AS1 TEX46 FREY1 LILRA6 TLCD5 LY6D GPR179 TBC1D26 LLGL2 BROX KRTAP5-9 OR52L1 HOXA-AS2 TBC1D29P KCNT1 PRMT3 FAM13A-AS1 HNRNPU
VAV2 CCL15 SLC39A14 DEFB115 A2ML1 ACP3 LRTM3 GTF2F2 ZNF578 SPEM2 FOXD3 CYFIP1 KLHL28 SH3RF2 EPS8L3 HAP1 KLK2 ZNF225 LRG1 WASHC3 TLX3 TERT INSL4 NLRP6 OR7A17
HELT LINC02908 HTR6 GDNF LOC100128416 RLN3 APOBEC4 IREB2 CPTP STT3A ALPK1 CCSAP BLVRB LINC00543 DPH2 NEUROG1 MAP2K6 SGK3 PAX5 LOC100132977 UQCC4 LOC727983 ZMYM2 NDUFS5P2 TNNT2
STT3B ZNF341 TP53TG5 SLC25A16 ZCCHC4 OTUD7A CBARP CLRN2 DCAF13 ITLN2 AGR3 OR52K2 CIB3 MOSPD1 MOB1B ZNF623 ZNF302 TSLIG3A CHMP3 FAS CPZ CD28 SMIM20 ZNF611 DRD3
SH3YL1 ZNF845 WAS VPS37B KRTAP20-1 KRTAP10-8 PRR15L OR11H12 GPR45 BAHD1 SLAMF8 ZC2HC1B RNF222 E2F3 POF1B LLPH DEFB1 ZNF761 SPRED3 HUS1 POU4F1 ADAD2 HDAC10 CELA1 GTF2H2B
GSTCD ESX1 EMX1 INTS2 SGMS2 ZNF350 SERPINB4 HS3ST3A1 LTB4R2 ZBED2 ALX3 CEP135 CPB1 ZNF485 APRT TIPRL SAR1A MMP13 KCNG4 LOC646870 AVIL UTF1 ADGRF1 MSX2 HCP5
C20orf181 PRB3 SNX20 WDR86-AS1 CCDC141 KRTAP5-3 CLLU1-AS1 FBXO24 RDH14 UGT2B17 ZNF700 PIF1 LOC100130987 RALGAPA2 TEAD3 KRT80 RPL13AP20 C5orf34 TRAPPC6A LOC554206 FLJ33534 OPN4 PSMB9 ZNF780A MS4A6E
RTN4RL2 ZNF419 KLK3 KDELR3 C1orf226 OR4D10 SPEM1 ZNF525 SCARNA17 WDR75 KRTAP2-4 FKBP6 SHOX2 EQTN CDC42EP1 OR10C1 ATP2A1 KCNJ4 GARIN1A CCDC78 OR6K6 BEST4 RBL1 OR6W1P SAMD10
CELA2B OR6M1 ZNF701 MYOD1 RBM15 NDUFS5P7 NBPF22P MAB21L2 POSTN ZNF296 ZSCAN10 ZNF449 CYP2F1 ADAM33 OR1I1 KIF5B DSCR8 RBM46 DENND4C UBA3 ZNF227 INTS13 KRTAP9-4 ZMYM5 WNT8B
KCNK9 TFCP2L1 FERMT2 SYT2 SH2D6 ACKR4 ATP8B1 CHRNA10 OTX1 GZMK KRTAP9-8 UBE2D3 DEFB118 OR10A5 LOC100128816 USP54 LOC100131482 CLPSL1 ESRRA FLJ36848 TRIAP1 GRM2 OR9G1 KRTAP27-1 MGC15885
LOC392352 CD1C BARHL1 KRTAP25-1 CD7 PHKB LINC00442 FAP GBP2 OR11H6 CCDC71 UBR4 MOS MAMDC2 DARS2 TIMM8A TMEM87B ITGB1BP1 ADAM7 ZNF407 CXCR3 LINC00896 ATXN1L VRK2 ST14
PTGDR SETD7 PDX1 MYORG CHCT1 ARMCX6 BDKRB1 XIRP2 ODAM C3orf22 SCML2 MEX3C KRTAP19-7 USH2A CENPW UTP20 SSX5 MIRLET7BHG KISS1 ABRA GAS2L1P2 OPHN1 BAZ1A OSGEP TAAR2
SPMIP9 GPANK1 ZMPSTE24 DSC3 BTNL2 GOLGA8J RNASEH2B FAM90A27P LOC100128843 GLMP XAB2 ARID5A HINT2 ANKRD18DP CSE1L SPATA31H1 C11orf86 SULT1A3 SLC25A53 DGKK OR10G7 CDHR3 SLC26A7 SPANXN5 GNPAT
OXLD1 CD226 KRT71 REG1B CEP152 LOC650157 MOGAT2 MGC12916 KRTAP5-6 SLAMF9 GPR157 ATL3 PARP10 C6 CTRB2 CORO2B YIF1B HMGB3P30 HNF1A-AS1 ZNF846 SLC22A7 PTCRA KIAA1143 RPF2 BAGE4
MTFR1 POTEJ SRGAP2C HOXD13 CEP128 PHF8 HYCC1 ZMYND15 FAM47C VWA5B2 OR4K2 VHRT ALS2CL FRMD1 EEF1A1P32 LOC780529 KRTAP21-1 EIF1AX OR8K5 OSTN KLK14 DNASE1L1 PRR13 NEUROG3 ZNF202
FAM124A KRTAP4-1 H3C7 LYG1 RNF207 PSMG3-AS1 TMEM150B SCP2D1-AS1 LINC01554 EPOP CNNM1 LINC02913 ITPRIPL1 FOXC2 GABPB2 OR10V1 GGT8P LCE1F ADGRG6 DNAJB7 PRSS8 CD1E HELB LINC00261 MTMR9LP
SPACA7 TAS2R9 TRAPPC6B EPHA7 IARS2 LCT PPARD CNOT12 COA4 SBF1P1 SYCP3 TMEM253 FLJ34521 ADAMTSL5 MITD1 ATP6AP1L DSCC1 TAS2R60 LCE2C ZNF491 FLJ32154 S1PR3 SNAI1 TATDN1 HOXD9
TMEM40 DGKQ PDCL2 ZBTB37 OR5F1 MAGEC3 MPPED2 OR10H3 TANK TIMM10 MARCHF7 ADRB1 SPHK1 C20orf144 MEIS2 RPSA TPT1P8 SPDL1 FRK ATAD3C ZNF615 ZNF529 TRABD2B LOC283683 CP
RAB11FIP5 PTHLH TMEM105 GMPS WNT5B SURF1 COQ2 PPP4R1 KIF14 IL9R PEX13 PRADC1 ZNF558 SPPL2C ARHGAP11B MYCNOS CASC15 LGALS12 TRDMT1 SLC44A5 PUM3 SOCS4 ZNF566 DDX21 GIP
IL18RAP CINP LAMA5 ACACB RBM3 OR10A4 IMPG2 GRXCR1 ANKRD33 UBXN2A LINC02877 SETX P2RX1 C11orf42 ZNF808 ZNF81 PPP1R1B OLMALINC CAVIN4 CAND1 KRTAP4-4 FIRRE WNK4 DMRTB1 RPLP2
THBS1 TPM1 POGLUT2 RARG WASH7P HJV TAFAZZIN LYPD2 PDS5A PSMA8 IRX6 SLC10A7 SLC25A51 ZNF677 HCAR2 PIP5K1P1 OR9G4 LIN9 CCDC88C C18orf54 UCN3 HOXB4 MEF2D PAX4 TTLL3
ODAPH KRTAP23-1 FAM180A MGC72080 PPP1R14B HELZ2 BCL2L14 OSBPL3 OR56A5 OR2H1 PSG11 NUDT1 KRTAP19-5 YOD1 GPATCH4 DUS1L ISX CD164L2 ZNF83 ZDHHC6 KRTAP4-2 APH1B HHIPL2 KRTAP5-10 R3HDML
PCDHGA9 MIR205HG DSG2 TMEM177 PRDM8 KRTAP10-6 CDH26 LOC220077 SPANXB1 GZMM SYTL3 TCP11L1 CFAP20DC RPL34-DT MED7 GPR75 RPL13P5 THOC7 RPS6KB1 KRTAP4-12 TFAP2C CCL4 CCIN ZNF606 CTRC
DPP4 IGHG2 APCDD1L LOC100288560 APTX ZNF26 TAS1R1 POLR1E OR5A1 SRD5A2 LOC644083 EIF4BP3 GPHB5 CDV3 OR5D16 PI3 PRSS21 COL6A2 ZNF320 LOC100131943 CD46 GPR150 SLC26A9 MRPL11 TRGV5
UPK3A MAGEA9 TRIR TIAM2 MAB21L4 TSKU PNPLA7 LIPT1 PLA2G2C OR4C45 CNFN MIR646HG SIGLEC5 ITGA11 FCRL3 CYP1A2 TRIM63 LOC643630 KRTAP5-4 POM121L8P CABP5 FAM117A GABPB1 TRIP4 GIPC2
RRM2 ADAMTS13 SCNN1D QSOX2 HNRNPF METTL4 ZNF136 RPL26L1 ZNF581 TEKT3 PHKA2 LIF RIPK4 FGFR4 MIR9-2HG KCNU1 KLF1 LOC90246 SHANK2-AS3 OR10K2 KMT5A TMEM256 F2R LMX1A OR5B21
SLC35G5 C9orf163 LOC401480 RFESD OR6K3 DEFB129 C2CD4A WWTR1-AS1 MAS1 SPMIP3 HSPBAP1 LCE2A NHLH1 EBI3 PKD1L2 CENPI CDK19 CABP4 GGCT HES4 RANBP3L CCNG2 FAM234A TUBA1B TSLP
EIF1AY RAB3IL1 GBP1 TMEM71 ZSWIM9 ATF7 NUP50 FNDC1 ARSI GPR32 ZNF605 ZNF274 NFATC4 SLC29A2 LRRC30 TRIM15 GUCY2C TMSB4XP8 DMRT3 NKX2-3 ATXN3L PRR34 EPHX4 TRIM60 TEPSIN
ASB16 PSMA2 DIP2B CCDC154 POGLUT3 LOC440173 FAM138F PHC2 CCDC140 SMG1 HEBP2 SLC25A5 C4BPB B3GNT8 WDR86 MYRFL SMARCD1 NFKBID ATP1B1 FGFBP2 IFNA16 IL17REL ZFP41 SBK2 ALPL
IGHG4 LOC642943 C6orf120 SLC14A2 TTC31 TFAP2E RETN OR2C1 TBC1D15 LCE2D H3C2 GPSM2 PCDHGB3 KCTD9P6 BORCS8-MEF2B ELOVL5 FAM170A SPATA2L HOXC5 HOXA9 PKDCC SMC1A SIRPG LINC02693 RGS21
LOC441728 PRRG2 ITGB1BP2 UBTFL1 RECQL LMO7 KMT2D SYT8 NXT1 MRPS30 GPX5 OR51G1 RAB20 DEPDC5 CIITA MGC24103 WDR43 GLYAT OR10A6 TNKS2 XRN1 PAX3 LINC00921 MBD2 NUDT6
PTRHD1 EPHX3 KCNAB3 ODF1 PELI2 FBF1 PODN SFXN2 IDO2 SMUG1 PTF1A NRTN RAD50 MIR663AHG CLK2P1 CBLC RSPH6A LOC100288233 OR10H5 CPO MYH13 NCR2 STEAP4 ZNG1F MAGEA1
RPL31 OR2G6 DCUN1D5 TMEM214 PLVAP SLC47A1 IHO1 DERL2 TBC1D22A-AS1 CDKN2AIP ARID3C MTMR3 SEC14L3 ZNF780B PCNX4 MYLK3 HSPE1P7 PRO2012 ZNF197 ARF6 IL2RG SMR3B IL21R INHBC

Gene list: anterior hypothalamic nucleus
A nucleus of nerve cells in the anterior hypothalamic region. (BRENDA Tissue and Enzyme Source Ontology, BTO_0002450)
